Organism: Danio rerio
Source: ZFIN single-gene phenotypes, by affected structure or process
Aspect: biological process

Genes whose perturbation gives this phenotype (5):
- ttn.2 (titin, tandem duplicate 2): (disrupted) ttn.2<uw3/uw3> (AB) ZDB-PUB-091023-70
- unc45b (unc-45 myosin chaperone B): (disrupted) unc45b<sb60/sb60> ZDB-PUB-070629-29; (delayed) unc45b<sb60/sb60> (AB, TU) ZDB-PUB-140513-378
- myo18b (myosin XVIIIB): (disrupted) myo18b<to27c/to27c> (AB) ZDB-PUB-161124-8
- cxcr4a (C-X-C motif chemokine receptor 4a): (disrupted) WT + MO2-cxcr4a ZDB-PUB-070523-28
- smyd1b (SET and MYND domain containing 1b): (disrupted) WT + MO4-smyd1b ZDB-PUB-110823-10

Further genes annotated to more specific terms (36):
tnni2a.4, gjd6, mylk3, selenon, flncb, cbfb, inpp5ka, hspg2, mef2ca, ninj1, smyd1a, ttn.1, six1b, orai1b, ruz, bmp2b, obscnb, actn2b, tnnc1a, ambra1a, mef2aa, hsp90aa1.1, cmlc1, naca, lama2,
tnnt2c, chrnd, dmd, hspb7, smyd2a, rbm24a, lmod3, ambra1b, flii, tmod4, dpf3

Phenotype: myofibril assembly
Formation of myofibrils, the repeating units of striated muscle.
Identifier: GO:0030239
Parent terms: is a cellular component assembly involved in morphogenesis; is a actomyosin structure organization; is a supramolecular fiber organization; is a membraneless organelle assembly; part of striated muscle cell development
Child terms with annotated genes: skeletal myofibril assembly (16); sarcomere organization (19); sarcomerogenesis (4); cardiac myofibril assembly (5); striated muscle myosin thick filament assembly (2); muscle thin filament assembly (1)
